Organism: Macaca mulatta
Source: Gene Ontology annotations
Aspect: molecular function
Evidence codes: IBA biological aspect of ancestor; IEA electronic annotation

Genes annotated directly (5):
- NOP56 (NOP56 ribonucleoprotein): enables, IEA; IBA
- NOP58 (NOP58 ribonucleoprotein): enables, IBA; IEA
- NUFIP1 (nuclear FMR1 interacting protein 1): contributes to, IEA
- SDE2 (SDE2 telomere maintenance homolog): enables, IBA; IEA
- SNU13 (small nuclear ribonucleoprotein 13): contributes to, IEA

Genes annotated directly: enables, IEA (7):
NOP10, NUDT4, NUDT5, DDX21, NUDT7, UTP6, NUDT1

Genes annotated directly: enables, IBA (6):
- IMP3 (IMP U3 small nucleolar ribonucleoprotein 3)
- IMP4 (IMP U3 small nucleolar ribonucleoprotein 4)
- HEATR1 (HEAT repeat containing 1)
- WDR3 (WD repeat domain 3)
- NUDT16 (nudix hydrolase 16)
- BYSL (bystin like)

Further genes annotated to more specific terms (11):
DHX37, DKC1, GAR1, ISG20, NHP2, PDCD11, PRKDC, RRP9, TBL3, UTP25, XRCC5

GO term: snoRNA binding
Binding to a small nucleolar RNA.
Identifier: GO:0030515
Parent terms: is a RNA binding
Child terms with annotated genes: U3 snoRNA binding (10); box C/D sno(s)RNA binding (1); box H/ACA snoRNA binding (4)
